# histone H3K18 deacetylase activity, NAD-dependent

Organism: Homo sapiens
Source: Gene Ontology annotations
Aspect: molecular function
Evidence codes: IBA biological aspect of ancestor; IDA direct assay; IEA electronic annotation; IMP mutant phenotype

Catalysis of the reaction: histone H3 N6-acetyl-L-lysine (position 18) + NAD+ + H2O = histone H3 L-lysine (position 18) + 2''-O-acetyl-ADP-D-ribose + nicotinamide. This reaction transfers an acetyl group attached to a lysine residue in H3K18 to NAD, producing nicotinamide.

Genes annotated directly (2):
- SIRT6 (sirtuin 6): enables, IDA PMID:27043296; IEA
- SIRT7 (sirtuin 7): enables, IDA PMID:22722849; IDA PMID:26907567; IMP PMID:28655758; IDA PMID:30420520; 4 more

Identifier: GO:0097372
Synonyms: NAD-dependent histone deacetylase activity (H3-K18 specific); NAD-dependent histone H3-K18 deacetylase activity; NAD-dependent histone H3K18 deacetylase activity
Parent terms: is a histone deacetylase activity, NAD-dependent; is a histone H3K deacetylase activity
